BACH1 (Homo sapiens): relations recorded in curated interaction databases

BACH1 interacts with ANAPC5 (IntAct/BioGRID) [PMID 21988832]; ASAP3 (IntAct/BioGRID) [PMID 28514442, 33961781]; ATF1 (BIND/IntAct) [PMID 12805554, 20102225]; ATF2 (BIND/IntAct/BioGRID) [PMID 12805554, 20102225, 23661758, 33961781]; ATF7 (BIND/IntAct/BioGRID) [PMID 12805554, 20102225, 28514442, 33961781]; ATG16L1 (BioGRID) [PMID 37689310]; ATP23 (IntAct/BioGRID) [PMID 28514442, 33961781]; BACH2 (BioGRID) [PMID 33961781]; BATF (IntAct) [PMID 20102225]; BATF2 (IntAct) [PMID 35914814]; BATF3 (IntAct/BioGRID) [PMID 28514442, 33961781]; BRCA1 (DIP) [PMID 11877378]; BRCC3 (IntAct) [PMID 35914814]; CDKN2A (BioGRID) [PMID 22348305]; CFTR (IntAct) [PMID 35156780]; CHD8 (BioGRID) [PMID 25219500]; CREB1 (IntAct) [PMID 20102225]; CREB5 (BIND/IntAct/BioGRID) [PMID 12805554, 26186194, 28514442, 33961781]; CREBZF (IntAct/BioGRID) [PMID 28514442, 33961781]; CREM (BIND) [PMID 12805554]; CSNK1A1 (IntAct/BioGRID) [PMID 23455922, 35271311]; CSNK1A1L (BioGRID) [PMID 33961781]; CUL3 (BioGRID) [PMID 35563538]; CYTH1 (BioGRID) [PMID 33961781]; DCAF10 (BioGRID) [PMID 31257023].
BACH1 interacts with DCAF4 (BioGRID) [PMID 31257023]; DCAF7 (BioGRID) [PMID 31257023]; DCAF8 (BioGRID) [PMID 31257023]; DDA1 (BioGRID) [PMID 37689310]; DDIT3 (IntAct/BioGRID) [PMID 20102225, 23661758]; DDOST (BioGRID) [PMID 35271311]; DDX39B (IntAct/BioGRID) [PMID 26496610]; DNAJA2 (BioGRID) [PMID 33957083]; DNMT3B (BioGRID) [PMID 25219500]; DYNLL1 (IntAct/BioGRID) [PMID 33961781, 35271311, 35914814]; DYNLL2 (BioGRID) [PMID 33961781, 35271311]; EED (BioGRID) [PMID 30891497]; EGLN3 (BioGRID) [PMID 26972000]; EZH2 (BioGRID) [PMID 30891497]; FAM83D (IntAct/BioGRID) [PMID 26496610, 28514442, 33961781]; FBXL12 (BioGRID) [PMID 31257023]; FBXL17 (IntAct/BioGRID) [PMID 24035498, 27234298, 28514442, 30190310, 31257023, 33961781]; FBXO22 (IntAct/BioGRID) [PMID 28514442, 29459360, 31257023, 33961781]; FBXO3 (BioGRID) [PMID 31257023]; FBXO5 (BioGRID) [PMID 31257023]; FGFRL1 (IntAct/BioGRID) [PMID 28514442]; FOS (IntAct) [PMID 20102225]; H3-4 (IntAct/BioGRID) [PMID 30021884]; H4C1 (BioGRID) [PMID 30804502]; H4C11 (BioGRID) [PMID 30804502].
BACH1 interacts with H4C12 (BioGRID) [PMID 30804502]; H4C13 (BioGRID) [PMID 30804502]; H4C14 (BioGRID) [PMID 30804502]; H4C15 (BioGRID) [PMID 30804502]; H4C16 (BioGRID) [PMID 30804502]; H4C2 (BioGRID) [PMID 30804502]; H4C3 (BioGRID) [PMID 30804502]; H4C4 (BioGRID) [PMID 30804502]; H4C5 (BioGRID) [PMID 30804502]; H4C6 (BioGRID) [PMID 30804502]; H4C8 (BioGRID) [PMID 30804502]; H4C9 (BioGRID) [PMID 30804502]; HDAC1 (BioGRID) [PMID 19011633, 26123998]; HMMR (IntAct/BioGRID) [PMID 15809329, 19011633, 26496610, 28514442, 29459360, 33961781]; HOXB8 (BioGRID) [PMID 31591481]; IQCJ-SCHIP1 (BioGRID) [PMID 33961781]; ISCA1 (BioGRID) [PMID 33961781]; JAK2 (BioGRID) [PMID 33961781]; KIF2B (IntAct/BioGRID) [PMID 28514442, 33961781]; KIF5A (IntAct) [PMID 35914814]; MAF (BIND/IntAct) [PMID 12805554, 20102225]; MAFB (BIND/IntAct/BioGRID) [PMID 12805554, 20102225, 23661758, 33961781]; MAFF (IntAct/BioGRID) [PMID 23661758, 26186194, 26496610, 28514442, 33961781]; MAFG (BIND/IntAct/BioGRID) [PMID 12805554, 19011633, 20102225, 23661758, 25219500, 26496610 and 2 more]; MAFK (BIND/IntAct/BioGRID/HPRD) [PMID 8887638, 12805554, 19011633, 22348305, 26496610, 28514442 and 2 more].
BACH1 interacts with MLX (IntAct/BioGRID) [PMID 28514442, 33961781]; MOV10 (BioGRID) [PMID 22658674]; NANOG (BioGRID) [PMID 30891497]; NCOR1 (BioGRID) [PMID 19011633]; NFE2L2 (BioGRID) [PMID 15734732]; NLK (IntAct/BioGRID) [PMID 23602568]; NME8 (IntAct/BioGRID) [PMID 27173435]; NR1D1 (IntAct) [PMID 35914814]; NXF1 (BioGRID) [PMID 22658674]; OST4 (BioGRID) [PMID 35271311]; PABPN1 (IntAct/BioGRID) [PMID 26496610]; PATZ1 (BioGRID/HPRD) [PMID 10669750]; PLRG1 (IntAct/BioGRID) [PMID 26496610]; POTEKP (IntAct/BioGRID) [PMID 28514442, 33961781]; POU5F1 (BioGRID) [PMID 30891497]; PPHLN1 (IntAct/BioGRID) [PMID 26496610]; PRKN (IntAct/BioGRID) [PMID 17682061, 32814053]; PTBP3 (IntAct) [PMID 22575643]; RBCK1 (BioGRID/HPRD) [PMID 17682061]; RELCH (IntAct/BioGRID) [PMID 28514442, 33961781]; RFPL2 (IntAct/BioGRID) [PMID 26186194, 28514442, 33961781]; RPS27A (IntAct) [PMID 35914814]; SCHIP1 (BioGRID) [PMID 33961781]; SFN (IntAct/BioGRID) [PMID 36931259]; SHLD2 (BioGRID) [PMID 30154076].
BACH1 interacts with SHMT2 (BioGRID) [PMID 22658674]; SKP1 (BioGRID) [PMID 31257023]; SLC18B1 (BioGRID) [PMID 35271311]; SLC39A7 (BioGRID) [PMID 33961781]; SLX1A (IntAct/BioGRID) [PMID 28514442, 33961781]; SLX1B (IntAct/BioGRID) [PMID 28514442, 33961781]; SMAD3 (BioGRID) [PMID 23737527]; SOCS2 (BioGRID) [PMID 28883622]; SOX2 (BioGRID) [PMID 30891497]; STT3B (BioGRID) [PMID 35271311]; SUZ12 (BioGRID) [PMID 30891497]; TAF4B (IntAct/BioGRID) [PMID 26496610]; TBC1D10A (BioGRID) [PMID 26496610]; TCF4 (BioGRID) [PMID 26123998]; TMEM208 (IntAct/BioGRID) [PMID 26496610]; TP53 (BioGRID) [PMID 19011633, 22348305, 28000777]; TRIM67 (BioGRID) [PMID 36215168]; TRIP11 (IntAct/BioGRID) [PMID 27173435]; USP47 (BioGRID) [PMID 35141006]; USP7 (IntAct/BioGRID) [PMID 30891497, 35914814]; VHL (IntAct) [PMID 32814053]; VIRMA (IntAct/BioGRID) [PMID 26496610, 29507755]; WAC (IntAct) [PMID 35914814]; XPO1 (BioGRID) [PMID 15175654, 26673895, 27393035]; ZBTB24 (BioGRID) [PMID 33961781].
BACH1 interacts with ZNF131 (IntAct/BioGRID) [PMID 28514442, 33961781].
BACH1 is in a complex with ATF1 (IntAct) [PMID 1655749, 12871976, 14681455, 20102225, 23661758, 28186491]; ATF2 (IntAct) [PMID 14681455, 20102225, 23661758, 28186491, 31799611]; ATF7 (IntAct) [PMID 14681455, 20102225, 23661758, 28186491]; BARD1 (CORUM) [PMID 16391231, 17525340]; BATF (IntAct) [PMID 14681455, 20102225, 23661758, 28186491]; BRCA1 (CORUM) [PMID 16391231, 17525340]; CREB1 (IntAct) [PMID 14681455, 20102225, 23661758, 28186491, 33809182]; DDIT3 (IntAct) [PMID 14681455, 23661758, 28186491, 33809182]; ERCC3 (CORUM) [PMID 16101586]; FOS (IntAct) [PMID 14681455, 20102225, 23661758, 28186491, 33809182]; GJB6 (CORUM) [PMID 16101586]; KLF10 (CORUM) [PMID 16101586]; MAF (IntAct) [PMID 14681455, 20102225, 33809182, 33897412]; MAFB (IntAct) [PMID 14681455, 23661758, 28186491, 33809182, 33897412]; MAFF (IntAct) [PMID 14681455, 23661758, 28186491, 33809182, 33897412]; MAFG (IntAct) [PMID 14681455, 23661758, 28186491, 33809182, 33897412]; MAFK (IntAct) [PMID 14681455, 19011633, 23661758, 28186491, 33809182, 33897412]; MLH1 (CORUM) [PMID 16391231]; MRE11 (CORUM) [PMID 16391231]; MSH6 (CORUM) [PMID 16391231]; MXI1 (CORUM) [PMID 16101586]; NBN (CORUM) [PMID 16391231]; PSMC3 (CORUM) [PMID 16101586]; RAD50 (CORUM) [PMID 16391231]; RBBP8 (CORUM) [PMID 16391231].
BACH1 is in a complex with SMAD9 (CORUM) [PMID 16101586]; TGFBI (CORUM) [PMID 16101586]; TOPBP1 (CORUM) [PMID 16391231].